Organism: Rattus norvegicus
Source: Rat Genome Database disease ontology annotations
Evidence codes: IDA direct assay; IEP expression pattern; IMP mutant phenotype; ISO sequence orthology

Genes annotated directly (13):
- Bad (BCL2-associated agonist of cell death): treatment, IDA PMID:23643992
- Bdnf (brain-derived neurotrophic factor): treatment, IEP PMID:24361987
- Becn1 (beclin 1): treatment, IEP PMID:25374587
- Cdk5 (cyclin-dependent kinase 5): treatment, IDA PMID:25301568
- Cdk5r1 (cyclin-dependent kinase 5 regulatory subunit 1): treatment, IEP PMID:25301568
- Creb1 (cAMP responsive element binding protein 1): treatment, IEP PMID:17368520; IEP PMID:29310813
- Cxcl12 (C-X-C motif chemokine ligand 12): IMP PMID:27760212
- Cxcr4 (C-X-C motif chemokine receptor 4): IMP PMID:27760212
- Gapdh (glyceraldehyde-3-phosphate dehydrogenase): treatment, IEP PMID:30195603
- Hspa5 (heat shock protein family A (Hsp70) member 5): treatment, IEP PMID:24463125
- Proc (protein C, inactivator of coagulation factors Va and VIIIa): treatment, ISO PMID:10903607
- Siah1 (siah E3 ubiquitin protein ligase 1): treatment, IEP PMID:30195603
- Tlr4 (toll-like receptor 4): IMP PMID:27760212

Disease: Spinal Cord Reperfusion Injury
Adverse functional, metabolic, or structural changes in ischemic tissues resulting from the restoration of blood flow to the spinal cord, including swelling; hemorrhage; necrosis; and damage from free radicals.
Identifier: DOID:9002138
Synonyms: spinal cord ischemia-reperfusion injury
Parent terms: is a Reperfusion Injury; is a Spinal Cord Ischemia
